CTP binding
Nakaseomyces glabratus CBS 138, Gene Ontology annotations

Binding to CTP, cytidine 5'-triphosphate.

Identifier: GO:0002135
Parent terms: is a pyrimidine ribonucleotide binding; is a anion binding
Aspect: molecular function
Evidence codes: IEA electronic annotation

Genes annotated directly (1):
- RAS1 (Ras family GTPase RAS1): enables, IEA
